Organism: Homo sapiens
Source: Enrichr library Rummagene signatures
Set type: gene sets mined from supplementary tables of open-access papers
Resource: https://rummagene.com/

Labelled down (530):
AAMDC AAR2 ABCB4 ABCC6 ABHD14A ABR ABRA ACOT11 ACSL6 ACTB ACTN2 ACTN3 ADAM19 ADAMTSL4 ADCY1 ADCY2 ADGRB3 ADGRD1 AFF3 AGL AGMAT AIG1 ALDH1A2 AMACR AMPD1
ANGPT1 ANK1 ANKH AOPEP APBB2 APLN APLNR APOBEC2 AQP4 ARG2 ARHGAP18 ARHGAP24 ARX ASAH1 ASB11 ASB15 ASB4 ASPA ASPN ATP1B4 ATP23 ATP2B2 ATP8A1 ATP8B1 ATXN1
B3GALNT2 BCL2 BHLHE41 BLTP1 BPGM BTBD6 BTG2 BUB1B-PAK6 C1QTNF3 CA14 CA3 CACNA1S CAMK2G CAMTA1 CAPN3 CAPN6 CASP2 CASQ1 CAT CAV3 CCDC80 CCNG1 CCT8L1P CCT8L2 CD24
CD36 CD38 CDCA7L CDH13 CDKN2C CDNF CEP295 CEP85 CFAP58 CHEK1 CHRDL1 CIART CLASP2 CLCN1 CLEC3B CLGN CLIC5 CMBL CNNM4 COL12A1 COL15A1 COL1A1 COL1A2 COL3A1 COL5A1
COX6A2 CPE CREB5 CRISP2 CSRP3 CTAGE1 CTAGE15 CTAGE4 CTAGE6 CTAGE8 CTAGE9 CTBP1 CTNNA3 CTXN3 CX3CR1 CXCL12 CYP2J2 CYP39A1 CYSLTR1 DAAM1 DAPK2 DBI DBP DDAH1 DENND1B
DGLUCY DHRS7C DIP2C DIPK1A DIXDC1 DKK2 DLG1 DLK1 DNAJB4 DNAJC16 DNASE2B DOK5 DPT DTNA DUSP10 DUSP26 DYRK1B DYRK2 E2F8 ECHDC2 EEF1G EFR3B EML1 ENAM ENDOD1
ENTPD3 EPB41L2 EPHA10 ESR1 ESRRG EXOC4 EXOC6 EXTL1 EYA1 FANCF FBN1 FBP2 FBXO3 FBXO40 FGL2 FHL2 FHL3 FILIP1L FLRT3 FN1 FNDC1 FNDC5 FPR2 FPR3 FRAS1
FRMD6 FRY FYCO1 FZD7 GAB1 GALNT12 GAMT GAS2 GASK1B GATM GLIPR2 GNB5 GOLGA7 GOT1 GPT2 GRK5 GTF3C2 GYPC HADH HBEGF HCFC1R1 HCN1 HDAC5 HDAC9 HDGFL3
HECW2 HERC1 HIPK3 HLTF HMCN2 HMGB2 HOMER2 HOXA3 HSPA2 HSPB2 HTR7 IBSP IDH1 IFIT1 IFIT1B IGDCC4 IL12B IL17D INMT IPCEF1 IRS1 ITGB1BP2 ITGB6 ITGBL1 ITIH5
JAK2 JUND KALRN KBTBD12 KCNB2 KCNN2 KCNS3 KCNT2 KDELR3 KIF6 KITLG KLF12 KLHDC3 KMT2A KREMEN1 KRT33A LAMA4 LAPTM4B LDAF1 LDB3 LDLRAD4 LGALS1 LGI1 LGR5 LMCD1
LMO1 LMOD1 LMOD2 LRP1B LRRC20 LRRC39 LRRC3B LRTOMT LSMEM2 LUM MACROD2 MAF MAGI1 MAMLD1 MAN1C1 MAP3K7CL MAP6D1 MARCKS MASP1 MBD2 MBOAT1 MBP MDFIC MEF2C MET
MFAP4 MFAP5 MGST3 MIA2 MIB1 MICAL2 MLF1 MLIP MLLT3 MN1 MPP7 MPPED2 MRC2 MSI2 MSTN MTARC2 MTHFD2L MTUS1 MUSTN1 MYH4 MYH7B MYH8 MYL3 MYL4 MYL6B
MYLIP MYOM1 MYOM2 MYOT MYOZ2 MYOZ3 N4BP2L2 NDN NDUFC1 NEDD1 NEK10 NFIB NIPSNAP3A NIPSNAP3B NMNAT3 NOS1 NR3C2 NRAP NREP NTF4 OLFML1 OLFML2B OMD OPCML OTUD1
OXNAD1 P2RY1 PAK6 PALM2AKAP2 PAPPA PAQR9 PATJ PBRM1 PCGF5 PCYOX1 PDE4DIP PDE5A PDGFD PDLIM2 PDLIM5 PDP1 PDS5B PDZRN3 PEBP4 PENK PER3 PFKFB1 PFKFB4 PGAM2 PHTF2
PIAS2 PIK3C2B PKIA PLAAT1 PLCB1 PLCD4 PLCL1 PLCL2 PLN PLXDC1 PLXNC1 POLB PPFIA2 PPID PPM1J PPM1K PPP1R16A PPP1R1C PPP1R3A PPP2R3A PRDM5 PREPL PRICKLE1 PRKCQ PRMT8
PROX1 PRR16 PRRG1 PRSS23 PSMD6 PTGDS PTP4A1 PTPA PTPN3 PTPRR PVALB RAB10 RAMP2 RASGRP3 RASL10B RASL12 RAVER2 RBFOX2 RBL1 RBM33 RCAN2 RCSD1 RECQL4 REEP1 RERG
RET RGS3 RGS9BP RHOBTB1 RHOBTB2 RNF144A RNF150 RNF24 RORA RSPO3 RTN4 RUNX1T1 RWDD3 RXRG RYR3 SACK1B SAMD13 SAMD4A SBK1 SCML4 SCN2B SCN7A SCRG1 SCUBE2 SDC3
SEC14L5 SEC16B SEMA3C SEMA6C SEMA6D SERPINE2 SEZ6 SFRP4 SGCB SGCG SGSM2 SH3KBP1 SHISA2 SHISA4 SHMT1 SLC12A2 SLC16A1 SLC18B1 SLC20A2 SLC25A12 SLC25A30 SLC25A34 SLC25A36 SLC25A40 SLC27A5
SLC29A1 SLC38A3 SLC45A3 SLC4A4 SLC6A1 SLMAP SMARCA2 SMCO1 SMTN SMTNL1 SNAI3 SNTB1 SNX20 SPACA4 SPX SRPK3 STRN3 SULF1 SYNE1 SYNRG TAL2 TBC1D7 TCEA3 TCF3 TECRL
TENM2 TET1 TFRC THPO THSD4 TICAM2 TIGD3 TLE1 TM6SF1 TMCC1 TMEM108 TMEM119 TMEM131L TMEM163 TMEM182 TMEM266 TMEM52 TNFRSF19 TNNI1 TNNT3 TNXA TNXB TOB1 TOMT TPM3
TPSAB1 TPSB2 TRAK1 TRIB1 TRIM40 TRIM7 TRPV3 TSPAN2 TTC3 TXLNB TYRP1 UBE2D1 UNC13C UPK3A USP2 USP46 USP54 VDAC3 VGLL2 VSNL1 WDR62 WNT5A XPO4 ZFHX4 ZKSCAN8
ZNF469 ZNF710 ZNF711 ZNF784 ZNRF1

Set: PMC2579334-pone.0003686.s006.xls-mas5 down-Unnamed 1
Study: PMC2579334
